GO0008584 male gonad development
Homo sapiens, miEAA, miRWalk GO mature

microRNAs (122):
- hsa-let-7a-5p
- hsa-let-7b-5p
- hsa-let-7c-5p
- hsa-let-7f-5p
- hsa-let-7g-5p
- hsa-miR-1-3p
- hsa-miR-100-5p
- hsa-miR-101-3p
- hsa-miR-103a-3p
- hsa-miR-106a-5p
- hsa-miR-10a-5p
- hsa-miR-10b-5p
- hsa-miR-122-5p
- hsa-miR-1226-3p
- hsa-miR-1229-3p
- hsa-miR-124-3p
- hsa-miR-125b-5p
- hsa-miR-128-3p
- hsa-miR-1301-3p
- hsa-miR-1303
- hsa-miR-130a-3p
- hsa-miR-132-3p
- hsa-miR-133a-3p
- hsa-miR-133b
- hsa-miR-136-5p
- hsa-miR-140-5p
- hsa-miR-143-3p
- hsa-miR-145-5p
- hsa-miR-146b-5p
- hsa-miR-148a-3p
- hsa-miR-148b-3p
- hsa-miR-153-3p
- hsa-miR-155-5p
- hsa-miR-15a-5p
- hsa-miR-15b-5p
- hsa-miR-16-5p
- hsa-miR-17-5p
- hsa-miR-181a-5p
- hsa-miR-181b-5p
- hsa-miR-181c-5p
- hsa-miR-181d-5p
- hsa-miR-182-5p
- hsa-miR-183-5p
- hsa-miR-185-5p
- hsa-miR-186-5p
- hsa-miR-18a-5p
- hsa-miR-192-5p
- hsa-miR-193b-3p
- hsa-miR-195-5p
- hsa-miR-196b-5p
- hsa-miR-199a-3p
- hsa-miR-199a-5p
- hsa-miR-19a-3p
- hsa-miR-19b-3p
- hsa-miR-200a-3p
- hsa-miR-200b-3p
- hsa-miR-200c-3p
- hsa-miR-204-5p
- hsa-miR-206
- hsa-miR-20a-5p
- hsa-miR-21-5p
- hsa-miR-212-3p
- hsa-miR-215-5p
- hsa-miR-218-5p
- hsa-miR-22-3p
- hsa-miR-221-3p
- hsa-miR-222-3p
- hsa-miR-23a-3p
- hsa-miR-23b-3p
- hsa-miR-24-2-5p
- hsa-miR-24-3p
- hsa-miR-25-3p
- hsa-miR-26b-5p
- hsa-miR-296-3p
- hsa-miR-296-5p
- hsa-miR-29a-3p
- hsa-miR-29b-3p
- hsa-miR-29c-3p
- hsa-miR-30a-5p
- hsa-miR-30c-5p
- hsa-miR-31-3p
- hsa-miR-31-5p
- hsa-miR-3176
- hsa-miR-32-5p
- hsa-miR-320a-3p
- hsa-miR-324-5p
- hsa-miR-326
- hsa-miR-331-3p
- hsa-miR-335-5p
- hsa-miR-33a-5p
- hsa-miR-340-5p
- hsa-miR-34a-5p
- hsa-miR-34b-3p
- hsa-miR-34b-5p
- hsa-miR-34c-5p
- hsa-miR-365a-3p
- hsa-miR-374a-5p
- hsa-miR-375-3p
- hsa-miR-423-5p
- hsa-miR-429
- hsa-miR-449a
- hsa-miR-449b-5p
- hsa-miR-451a
- hsa-miR-484
- hsa-miR-488-5p
- hsa-mir-491
- hsa-miR-491-5p
- hsa-miR-494-3p
- hsa-miR-562
- hsa-miR-590-3p
- hsa-miR-615-3p
- hsa-miR-630
- hsa-miR-652-3p
- hsa-miR-7-5p
- hsa-miR-744-5p
- hsa-miR-769-3p
- hsa-miR-9-5p
- hsa-miR-92a-3p
- hsa-miR-92b-3p
- hsa-miR-93-3p
- hsa-miR-96-5p
- hsa-miR-98-5p
